Organism: Mus musculus
Source: Mouse Genome Informatics, Mammalian Phenotype annotations of single-gene genotypes

Genes whose perturbation gives this phenotype (5):
- Rdh10 (retinol dehydrogenase 10 (all-trans)): Rdh10<trex>/Rdh10<trex> PMID:21305688; Rdh10<trex>/Rdh10<trex> PMID:22319578
- Aldh1a2 (aldehyde dehydrogenase family 1, subfamily A2): Aldh1a2<grim>/Aldh1a2<grim> PMID:21305688
- Ptch1 (patched 1): Ptch1<wig>/Ptch1<wig> PMID:21305688
- pal: pal/pal PMID:21305688
- Kdr (kinase insert domain protein receptor): Kdr<orv>/Kdr<orv> PMID:21305688

Phenotype: absent fourth pharyngeal arch
absence of the structure of the fourth arch which contributes to development of the cartilage of the larynx, laryngeal, pharyngeal, and soft palate muscles, superior parathyroid gland, and C-cells of the thymus
Identifier: MP:0010643
Synonyms: absent fourth branchial arch
Parent terms: is a absent pharyngeal arches; is a abnormal fourth pharyngeal arch morphology
